Organism: Homo sapiens
Source: Harmonizome dataset PFOCR Pathway Figure Associations 2024
Set type: pathway
Association: protein-pathway associations extracted from figures in published literature
Measurement: association by literature curation

Genes (7):
- MYD88 (MYD88 innate immune signal transduction adaptor)
- LBP (lipopolysaccharide binding protein)
- TBK1 (TANK binding kinase 1)
- TLR4 (toll like receptor 4)
- CD14 (CD14 molecule)
- IRF3 (interferon regulatory factor 3)
- MAL (mal, T cell differentiation protein (MAL blood group))

Gene list: PMC2797270__F8
Summary of Trif-biased signaling and selective p38 activation by sMLA (Pathway Figure Optical Character Recognition, )
Study: PMC2797270
Link: https://pfocr.wikipathways.org/figures/PMC2797270__F8.html
